Regulon: ATHB13 binding targets (part 1 of 3)
Species: Arabidopsis thaliana
Database: Plant Cistrome DAP-seq (O'Malley et al. 2016)
Family: Homeobox
Product: Homeobox-leucine zipper protein family
GEO sample: GSM1925359
Assay: DAP-seq on native, methylated leaf genomic DNA
Peaks: 23232
Target rule: peak summit from 1,000 bp upstream to 200 bp downstream of the gene start

Genes with a peak near their start (8134):
LBD37, PKS4, AT4G04200, AT5G61605, AT3G62940, LNG1, AT5G05830, AT5G61412, GSTU11, AT5G42410, AT1G69523, ABF3, AT5G57950, SCRL22, AT2G37130, SRP3, SNX1, THO5, AT2G47530, WRI1, NHD1, AT4G12090, PMT1, AT2G16405, AT4G27870,
AT4G00840, AT4G38860, GCP4, AT1G13635, AT1G48070, AT2G41060, AT4G22870, AT3G53080, COW1, AT3G24480, AT1G29550, AT2G19010, AT5G10620, MIOX4, CYP711A1, AT1G19160, AT2G36885, AT2G03180, AT2G13630, AT5G19640, AT2G36980, AT1G14940, AT5G62350, AT1G55030, TLP10,
AGO7, GA2OX8, AT3G52920, AT5G49370, AT1G45230, XTH29, AT1G59710, AT1G61420, AT4G28460, AT1G52155, MYB76, AT3G25750, SUVH5, AT2G40640, SK3, AT5G11010, AT4G02480, NAC007, PGR5-LIKE A, AT2G41670, ASD2, TMO6, AT5G02530, GAMMA CA1, AT1G73120,
ACI1, AT1G61900, AT1G25230, AT1G61610, AT3G62140, PLP1, SPL1, WAKL5, EMB2756, AT3G50695, REV, AT5G35945, AT3G55600, TPS04, AT4G09100, DL1C, AT5G63190, HSFB3, AT1G06000, AT2G39980, AT4G22212, AT1G44810, AT3G58193, AT2G29620, AT1G23770,
HAT14, SIRB, NUDT3, HIPP22, AT4G18850, AT2G26810, AT2G24040, AT5G27238, AT2G43590, AT5G47330, AT3G27325, UGT73B5, AT1G79720, LCR81, MPK16, BEL10, AT2G43490, AT1G24270, AT1G58150, AT5G43450, SIGC, THO7, AT5G37790, AT5G04480, ALA3,
NRT1.6, WRKY22, TBL3, JAL33, COR27, HIPP20, LCR22, EXP3, AT4G00890, ML2, NAM, AT1G71235, AT5G28288, AT2G25800, AT1G54680, TLP18.3, AT4G22470, PIP2;5, AT1G77420, AT2G39975, AT2G20597, AT4G16930, BIN4, AT1G19200, AT4G37480,
AT5G43040, AT2G16200, AT5G17610, AT1G65250, AT4G29260, AT5G14770, GRF11, AT2G40081, AT4G31510, AGP25, MES9, AT2G31810, APC11, AT3G59845, AT5G60000, AT5G53110, EMB1030, AT2G21725, BPA1, AT3G15610, AT4G23520, AT1G22550, AT5G23430, AT3G62040, AT2G32275,
TRM82, AT1G60130, AT5G02220, AT4G22214, AT2G01600, AT4G03740, AT3G26590, AT3G30247, AATP1, IQD28, PTP1, AT3G22270, ETFBETA, CLPP5, AT1G54020, AT5G26805, DEG2, MYB65, HCF106, GGT2, IDD7, AT5G35375, AT5G61140, ZFP10, AT1G31710,
BZIP9, AT5G59500, AT2G47150, FRO5, IQD1, AT1G08590, UMAMIT38, AFH14, AT5G63063, AT1G36350, PLA2-ALPHA, VHA-A1, AT2G24550, CRK, ATMS1, SNRK2-8, PGSIP4, AT1G70581, AT1G64020, AT5G26810, AT5G46220, AT5G49140, AT2G27930, AT1G35181, Lhca5,
AT4G15460, AT4G24015, VHA-E3, RUP2, NLP7, ACT3, ZFN2, AT5G42785, AT2G31271, TCH2, RAD23D, AT1G60525, AT5G64552, AT4G35690, AT4G39670, AT3G05220, SEP1, AT1G53080, AT5G57760, GAMMA-TIP, NAC089, AT3G49320, ABCC8, AT5G19050, AT5G25170,
AT2G03505, DGK5, AT3G03100, CYP86C1, AT3G51642, AT4G16155, AT3G01520, AT3G28193, IM, AT4G23670, AT3G05540, AT1G61353, AT2G30220, AT1G18900, PEL1, AT5G50801, GLR3.5, AT1G27921, AT3G44150, PLAT1, SESA4, GH3.4, CAX3, AT1G19968, UGT75B1,
AT4G22060, AT5G26670, AT4G10895, CYP71B22, UCL1, IAA2, AT5G01660, MIR395c, NAC083, UGT74B1, GH3.17, AT1G05925, AT2G01900, AT4G33370, AT2G45700, MDP40, SEH, AT3G01516, AT1G69860, AT1G34010, AT3G26910, RBOHB, QWRF4, AT2G16490, FAS2,
AGL61, AT1G48325, AT5G62440, AT3G07670, AT3G24450, AT3G12510, AT4G29270, RPP27, PLC1, AT5G38020, LAC5, AT2G18970, Hsp89.1, MES17, AT3G13990, AT1G54640, AT1G27050, AT1G62190, CYP71B16, RH39, BPG2, AL6, COPT1, IAA12, BLH5,
AT2G32430, GLP8, ELI3-2, AT1G65490, AT3G24517, AT3G10330, HMA3, VIT1, AT5G48657, CRK4, IDH-III, AT4G13450, AT5G11000, JAL22, AT1G16850, MEF7, PLT1, AT4G36640, AT4G09170, CYP705A20, PrfB3, SULTR3;1, DML3, IAA7, AT1G70990,
WSIP2, SLK1, AT3G17225, MGT5, AT1G44674, MYB114, PIP3, AT3G19440, AT1G62370, AT2G24880, PGRL1B, AT3G49710, MSRB7, AT3G45690, AT4G03285, AT5G24940, MMP, PAT1, MEE14, AT1G10380, AT5G58820, ARI15, AT5G23460, AT3G15115, AT1G01630,
AT5G18404, NAC099, IDA, TBL16, AT1G27710, AT1G02360, AT4G07524, TRH1, AT5G06380, AAO2, ATG12A, AT1G16800, ddf2, AT1G55230, AT3G05936, PHOS34, IMPA-5, AT2G38995, MYB102, ATS3, AT4G12410, BRL3, AT3G23160, AT4G16765, CHB3,
AT5G01712, DHDPS2, AT3G23020, ENODL14, AT5G54360, RALFL20, BSU1, AT3G51200, MES4, CIPK5, AT3G59540, AT3G50123, ESC, PFK1, AT4G27300, SCRL17, AT5G37650, AT1G60900, AT1G14330, GRF1, AT5G22810, AT4G32375, TAF7, AT2G12935, AT1G08120,
NAS2, AT5G52270, YUC7, NADP-ME2, AT1G67780, AT1G52905, SYNC1, AT5G22608, AT3G52730, AT3G18900, AT3G20270, GH9A1, AT3G10510, AT1G11560, AT3G05685, AT1G68260, AT1G71360, AT3G62950, AT1G77746, AT3G56160, AT5G62330, AT3G49230, AT1G56020, AT4G13575, PYD4,
AT3G51230, AT4G10530, HPT1, FLA7, ATL15, AT5G44000, HDG3, AT1G07175, AT4G02325, RHB1A, AT5G52430, AT5G14680, GRXS17, DPA, AT1G35880, FHY3, AT3G07540, AT4G17080, AT4G36550, AT5G46871, AT3G54080, AT1G21920, AT2G37020, HAF01, AT3G03930,
FOLK, CNGC4, ORP1D, MYB55, AT4G28085, CYP96A10, AT2G34320, AT3G02160, AT1G67800, SEN1, AT1G43667, FBH3, AGP41, AT5G59360, AT1G10490, BRS1, AT1G77100, AAE15, FIM5, TRO, ATCRT1, ZFP7, AT3G19850, AT3G26445, CYP706A7,
EPC1, AT1G58122, AT1G66180, AT1G32970, PDE337, AT2G15440, ENP, AT1G53400, AT4G36988, AT1G76660, PBS3, AT3G20650, NDB2, AT4G03811, PUB19, ACD2, PA200, GLR5, AT1G29220, ALDH2C4, MYB101, BGLU16, AT4G25070, ASP1, TPPJ,
AT1G61910, AT1G72800, AT2G29654, AT1G77330, AT1G62290, AT3G62970, HB17, AT4G31805, BBD1, AT1G72416, AT4G23740, AT2G14070, AT3G14240, AT4G36960, AT2G47540, AT4G14240, UMAMIT45, AT5G22930, AT3G43260, AT5G58390, AT1G64600, AT1G43770, AT2G45820, AT1G36230, WRKY14,
AT2G34750, AT5G16110, AT4G14548, PLE, NAP, AT3G07110, AT3G52350, SKS2, AT5G51910, UTR6, AT1G23030, 4CL2, AT4G00755, AT1G32090, AT3G16210, COPT3, AT3G26510, MLP165, AT1G59880, UGT89B1, MAP70-1, CLE8, GLX2-4, AT5G24206, AT5G02910,
PGLCT, AT3G56900, TPR2, CYCD1;1, EMB1075, AT1G52990, AT4G09890, AT1G26690, AT2G44198, AT5G52530, PCR2, LAC8, MT2A, AT2G42970, AT5G24790, AT5G02590, SULTR3;4, AT3G49960, AT3G12910, AT3G15960, AT4G30670, SNL3, AT3G10595, UBC34, AT1G05320,
AT5G53140, CID11, AT5G44970, AT5G16520, AT3G45840, AT1G41920, ABCE1, AT1G71691, AT2G26240, AT5G53780, AT2G15260, AT2G27830, SIGF, ATCSLB05, AT3G50540, TPX2, HVT1, RHM1, AT4G23590, AT3G25680, AT5G52610, AT1G17350, GAUT1, AT4G37660, AT1G54740,
scpl44, GSR2, GLIP1, AT2G47280, AT3G59110, AT1G43330, ABIL4, AT5G49870, AT1G02960, AT3G20490, LON3, AT1G49330, AT3G60480, APL2, AT4G18940, NHX2, AT5G36300, AT1G64290, AT5G40510, AT3G56480, AT5G54165, AT2G23910, AT3G19320, HA1, AtPOT1b,
AT1G55830, AT2G18210, AT1G23074, AT3G48600, AT1G66045, AT3G06142, AT2G42550, ABCB6, AT1G27030, AT1G18390, AT1G62760, AT5G35540, AT4G23780, UXS1, AT1G64235, AT1G63640, AT5G57060, AT4G02660, NDA1, CLE21, AT1G77610, AT3G22810, PG2, RDR1, SHB1,
AT2G46140, ckl10, AT1G35780, AT4G15990, NS1, SERAT1;1, PIP2A, AT5G07620, PPCK2, AIF1, MLP423, YSL5, MYB14, AT1G36960, AT1G43900, EMB175, TBL26, AT1G07560, AT3G10190, MEF3, AT1G03070, AT5G20700, AT1G51440, AT4G17960, AT5G28300,
AT5G39365, REF6, AT4G02715, RLP9, AT1G58265, DABB1, AT1G74870, AT2G25697, RPL27, PUB45, AT4G00420, EMB2296, AT5G12880, AT1G27540, AT4G37100, ARP5, AT5G40790, RH8, AT1G57565, AT1G72540, SKU5, AT2G07310, TAC1, AT5G09480, AT5G56368,
GATL7, AT1G03220, AT4G25845, AT4G23882, AT1G20405, ARGOS, AT3G58730, AT1G05970, AT1G15060, AT2G36690, ARPC1A, AT3G48450, AT2G26267, AT4G00200, ARAC5, NAC042, AT5G55370, AT2G23148, HB25, AT4G35820, AT1G11380, ICK3, VPS60.2, CTL2, TET5,
AT4G26255, HEMA2, RLP20, AT1G70220, AT3G55566, AT2G42140, HB18, AT4G05170, AT5G63060, AT1G28030, DWA2, AT4G10490, AT5G54530, CAT3, AT1G01830, BGAL7, AT2G01260, D27, ECT8, CYSB, AT1G69800, AT2G42980, AT1G04200, HB22, AT2G19410,
AT2G30810, CAX5, PGDH, AT5G60400, MYB40, VAMP725, EBS, AT5G35370, AT5G35480, PROT2, AT3G06750, AT5G58830, RPN13, AT1G04670, AT3G57030, AT5G48790, UGT71C1, AT5G67540, AT1G73110, CYP71A16, AT4G32380, COV1, STM, AT2G16270, AT1G54920,
CYP94D2, GAMMA-VPE, AT4G01330, AT4G39040, AT1G19900, CLE44, AT1G14460, AT2G36792, LCR6, AT2G39540, AT4G21745, CYP705A21, NDPK1, AT1G73210, TRM11, AT3G17230, AT4G39600, AT5G03930, G18F, FUS6, AT3G16120, EOL1, AT4G09930, emb2739, AT4G14622,
AT3G43590, RIP3, NIA2, AT1G29620, AT3G05610, AT2G03770, AT1G64830, AT3G51620, AT4G17850, AT5G23180, AT4G10330, AT3G05050, AT2G43470, AT5G26840, AT2G25890, AT3G50400, AT3G04190, AT1G48698, AT3G14540, AT3G21770, MIRO2, ABCG39, BAS1, RTFL14, AT5G60010,
AT5G54620, AT1G13607, AT5G51610, AT2G34580, AT5G38200, AT3G18050, AT4G08039, MGT1, AT5G42440, AT3G45243, AT5G20860, CLL2, AT5G34869, TCP16, AT3G25640, EMB1895, AT3G15640, AT1G05370, SNOR111, AT1G33055, AT2G18940, AT3G28610, AHP2, AT3G14190, AT5G45840,
AT3G54790, AT4G37690, AT3G57160, AT1G76728, AT5G22875, ALPHA DOX2, MIR829, GDI1, AT1G79390, AT1G78070, AT5G65470, AT2G15025, AT1G77500, AT2G24755, AT5G46150, AT5G43920, NAI2, SSL1, AT5G41908, AT3G16700, URH1, AT3G17340, AT3G02620, GATA23, AT3G17830,
AT4G29930, MLO14, AT2G42310, AT5G36000, CYP90D1, AT4G25620, AT1G11210, UMAMIT47, ARABIDILLO-2, AT4G18690, NAGS1, CIPK26, AT1G26799, GSTU26, AT5G19590, HGL1, AT1G23201, KT2/3, AT5G55440, AT4G36945, LCR47, AT1G45010, AT1G73530, AT5G16250, AT5G14580,
NDA2, AT5G61990, RBL1, MYB64, AT5G28919, AT2G18630, PAL2, AT1G34350, AT4G10700, AT4G00752, AT2G30050, AT3G60060, ATPK7, AT1G05990, AT3G21990, AT4G18860, bHLH34, AT4G39930, RLP28, AT5G48900, SCPL12, AT1G15400, AT4G35025, AT4G22830, PUM25,
AT2G39865, AT5G59732, EXO70D1, AT4G39795, MYC2, AT5G11460, AT2G33170, AT5G52490, LSM8, AT5G27690, AT5G42320, AT4G14105, AT1G03982, AT5G48320, AT2G05510, AT1G59725, AT5G63620, AT5G40270, AT5G20740, GSL8, AT4G11030, AT3G58880, AT3G49300, RIK, AT2G28671,
SQP1, CLE27, AT1G16860, AT1G78230, ICE1, RBL2, AT2G31690, AT1G55450, AT1G13448, NHO1, AT3G63233, LSH5, AT1G49500, AMT1;3, AGO3, CYP710A1, AT5G22150, AT5G24010, AT5G05650, AT1G20520, IRT2, AT4G12890, FU, AT4G35670, SEF,
AT4G19500, AT1G27135, AT5G46130, AT5G45960, AT3G09925, BEH2, HEC1, AT2G41233, RR24, CYSD2, EIF3B-2, TO1, MKP1, AT3G59210, AT2G02780, NAMT1, AT5G55580, AT3G62336, PDF1.2c, PNG1, AT4G27810, scpl50, AT1G20100, TOM22-V, LGT9,
AT1G07550, AT2G41980, NAC1, AT3G45245, AT2G21760, NUDT20, CYP79C2, AT4G37080, AT1G42960, HIK, UGT78D2, AT2G40570, AT4G04953, AT3G17480, AIR3, ROT4, AT3G14920, AT4G22430, AGL14, AT1G48080, AT4G18570, RSH4, NBR1, PROPEP6, AT4G32285,
AT4G01410, AT5G18510, AT2G23540, AGP13, AT5G61530, AT4G09620, AT4G31620, ATML1, ROPGEF4, AGL62, UMAMIT34, AT5G27430, AT4G03040, ACA.l, GATL10, AT5G35450, DGK3, AT2G27520, WSD1, AT3G03828, AT4G09150, AT5G24500, AT2G35765, AILP1, GSO1,
AT5G61590, AT3G59710, AT4G15770, AT1G22100, DAYSLEEPER, AT4G14272, ABCI21, AT3G07270, ARF4, AT5G39480, AT1G68220, AT3G14260, AT1G49730, PRN, AT2G16450, AT5G44540, AT3G02670, AT1G52000, AT1G49460, AT1G51980, AT1G24210, ICME-LIKE2, AT1G23980, TOM1, APL3,
AT1G55380, AT4G17670, CYP82F1, TPPB, CLE2, AT3G13335, TBL9, AT4G05620, AT2G20050, AT3G62270, AT3G07010, AT5G52790, BETA-TIP, POLA3, AT3G49460, AT2G47550, AT2G43800, AT3G10820, AT1G08035, AT3G58130, AT2G19650, CRCK3, GAMMA-H2AX, AT3G59470, AT1G36925,
AT1G65900, AT3G57800, AT4G17900, AT5G62280, AT2G29370, AT1G07840, AT2G14846, MIR166e, AT5G40300, AT5G15710, CYP96A5, AFB2, ASY2, AT5G28190, RKD3, WAG2, AT2G28680, LINC1, TIR1, AT1G32260, AT2G21130, AT5G55180, AT2G43880, SHI, MDHAR,
CYP724A1, AT3G49910, emb2458, AT5G22270, AT4G26820, AT1G67280, OZF1, AT4G37175, AT5G62110, CUC2, AT4G28920, AT3G62988, PRMT6, AT4G16270, AT5G21950, PK3, UGT85A2, AT1G68920, MAPKKK14, AT2G30960, PLDGAMMA1, AT1G20795, AT5G38620, AT3G47980, AT5G62900,
BRX-LIKE3, AT1G23170, AKR2B, RTFL12, AT5G57710, AT1G68030, MYB3, AT1G09176, AT3G06620, AT4G26910, AT4G28230, AT1G74800, AT3G49925, AT5G01250, WRKY74, KOM, LBA1, AT1G23710, AT5G38080, CYCD6;1, AT5G48540, RALFL11, AT1G62840, PAP8, AT1G61840,
RALFL34, AT5G27850, ANT, SCRL24, AT4G15060, AT1G73630, AT5G02890, AT1G31750, NOGC1, AT1G20110, AT5G24580, AT1G62870, TAG1, AT1G69526, AT3G11560, AT5G16930, AT1G28815, BCA4, AT1G29025, CHX23, AT4G32915, AT5G14105, AT2G43340, RGLG2, FRU,
GH3.1, AT3G17430, AT1G04171, AT2G23142, AT4G24805, scpl3, AT2G44230, AT5G11660, AT1G22250, AT1G64210, AT1G65850, AT4G24290, AT1G32610, AT5G36200, AT5G35995, CYP78A6, SCAMP5, AT1G22110, LCR1, AT2G42290, AT1G11360, AGL95, AT1G13390, UMAMIT17, JAL31,
FUS3, AT5G45850, AT4G31740, PER4, AT1G31730, AT1G28740, TRM20, ATH1, GH9C2, OBP1, SVP, AT5G61240, AT4G21570, AT5G52605, AT2G28040, FKBP13, MYB113, AT2G41380, PIN5, AT4G29100, AT3G03730, AT4G08876, STK, ASN2, ASIL2,
AT2G26720, AT1G32583, SCPL45, DOF2.4, AT5G46780, AT2G03250, EDA5, AT1G58280, AT1G10340, AGL72, AT3G24518, SLK2, AT1G74830, AT2G20420, AT1G76210, AT2G14760, GGT4, CYP707A3, STS, AT4G26120, ABCG11, AT3G10195, AT3G29760, AT3G42560, AT3G12830,
AT5G03820, ACT12, KAN3, SNF7.2, SUMO5, AT1G71350, SPY, AT2G21110, ECT9, AT4G09760, AT5G51260, ARR11, SNRK2.5, AT3G60238, AT1G55220, AT3G60090, AT1G30020, AT1G76580, AT1G72090, AGL54, LCR, AT2G22370, CDC20.2, TDP1, AT5G45720,
AT3G11390, AT1G05120, AT1G09390, AT1G10850, AT5G23650, AT3G59590, AT1G76170, HAI3, AT2G35859, AHL20, DRD1, AT5G47180, AT5G17540, MIR169b, AT1G50930, AT3G28770, UGT84A4, APE2, AT3G60560, AUX1, AT3G50665, GLTP2, OPT5, AT3G01560, AHL1,
AT5G03980, WLIM2a, BGLU25, AT1G48690, OMTF3, AT1G57580, CYP71A19, AT3G05155, AT1G28570, AT4G13505, AT4G22630, AT1G63010, AT5G61120, NPU, AT5G15802, AT4G14730, HOL1, AT2G25510, CYP76C2, AT5G47890, HSFC1, AT3G16780, AT2G38180, PLL1, AT2G39320,
AT2G40820, CYP71B30P, AT1G01990, AT2G41990, AT3G58080, AT5G27330, AT2G34730, GONST3, DLAH, AT2G21780, AT4G20460, RUP1, AT1G78410, LACS2, AT5G35560, AT2G44400, AT5G04270, AT1G63810, AT4G25692, AT3G05858, TCP10, AT5G65320, AT1G60740, AT1G04660, AT3G01513,
CID10, PHYB, DHAR1, AT1G75420, AT2G04480, AT3G02220, TT8, AT3G09140, AT2G41250, AT3G45275, ALS3, AT1G72420, AT1G34200, VLN1, AT5G44990, RPA, AT1G22610, CRLK1, AT5G25360, AT1G60410, AT3G22072, LCR5, AT3G05525, ERDL6, AT3G01410,
NAC064, JAZ5, AT3G10260, MLP329, RPH1, AT3G62000, WRI4, AT1G65845, WOX7, AT5G24390, AT1G80700, RNR2A, AT2G38010, AT3G29636, AT3G59830, AT3G50150, LPP3, AT5G25550, HIPP21, D6PK, UMAMIT41, PIF4, AT2G04360, AT1G14185, ARF17,
ACR4, AT1G27260, AT1G19710, AT1G55430, AT5G55560, AT3G21330, AT4G30020, SRFR1, AT1G42980, TI2, AT1G21395, Rap2.6L, PLR1, MUB6, LUL4, GA1, AT4G09830, AT3G61170, AT3G44935, KDTA, TPK4, ABIL3, LCR20, AT1G35350, ZW2,
AT5G15030, AT3G05935, AT3G59650, AT2G22060, PHT4;3, VDAC5, DA1, AT1G30190, AT1G14060, AT5G41380, AT3G15470, AT2G24240, AT3G47670, AT1G34770, AT5G48465, AT2G22482, AT1G03830, AT4G06676, CKX7, AT-HSFA5, WRKY66, NF-YA1, AT5G64270, AT2G32840, AT3G13340,
APT3, AT2G04680, AT5G09490, AT3G25805, AT1G15940, AT4G11950, AT2G40480, ANNAT4, LCR40, ERF4, AT4G22290, NAC096, FRD3, KCO2, AT5G42420, ELP6, ARLA1C, AT2G20080, AT1G20240, AT5G41810, AT1G54460, MIR773a, TOPP3, AT4G03038, MLO6,
AT1G23050, DGL, AT5G56310, AT2G21830, ABCF1, PAR2, AT1G13940, AT3G10980, AT1G56385, ATCTH, EDA39, RIC10, CIP7, AT5G15910, SAC51, AT4G04985, CYP71A25, AT5G17570, CYP76C4, 5PTase12, AT2G30820, AT1G77830, XLG3, BGLU45, MYB73,
AT1G19460, AT2G04045, AT5G58900, VND7, AT1G79090, AT3G43180, AT4G18340, IWS2, RSZ22a, AT1G23220, AT5G58020, AT4G29770, AT5G16730, SKB1, AT3G15690, AT5G02420, AT4G35130, AT3G29740, AT5G43540, AT2G15318, AT3G22220, AT2G38905, AT1G36980, AT4G33830, AT3G28990,
AT5G65480, AT5G06830, ERD3, AT3G61900, AT3G30380, AT1G10120, AT1G33680, AT1G79170, AT2G02550, AT3G11320, AT3G53910, MBD1, MYB60, IDH-VI, ADC2, VHA-A2, AT1G65780, MEE59, FBA8, STP2, NTRA, AT1G34050, RABA5d, AT5G60320, AT2G38790,
AT4G32970, TSF, AT3G11690, 4CL5, AT5G60370, RPL12-B, YLS7, AT5G26010, ASN3, AT5G50335, AT3G20690, AT3G17800, AT4G16024, GA2OX6, AT1G60630, AT1G36920, AT3G62907, RABA2D, AT1G43720, ESE2, CRP4, AT5G47540, AT2G19420, AT3G61300, SMO1-1,
TIC, AT1G30710, UGT84B2, GLDP1, CAM1, AT4G21215, AT1G53930, AT3G59940, AT3G47920, AT5G64030, AT5G64250, AT4G32860, COBL6, AT5G38240, AT2G35615, AT1G19960, AT4G39820, AT1G34110, AT3G19895, EC1.3, SUVR2, AT4G13600, AT4G14300, ATG8F, FAB1A,
AT2G28780, AT5G10370, AT4G32750, FAAH, PSRP3/1, AT1G63480, ICK6, AT5G43790, AT3G18170, CYP96A14P, AT1G11340, AAPT2, MPK9, RRP41L, PSK1, CPK21, AT4G32924, AT5G10350, AT3G19035, LEW3, AT3G14320, GSTU15, SHM6, PAL3, GTG1,
UMAMIT10, AT1G14210, AT1G75590, AT5G48560, AT5G51770, MYB105, AT4G12820, RDM4, AT2G05786, AT4G33740, PIF3, AT2G27460, ADPG1, AT3G59870, AT5G64110, AT1G44542, AT3G28820, AT3G46370, AT5G25757, GRP20, MIR170, MSR1, AT3G18060, BGLU32, AT3G51400,
AT1G47380, AT2G40980, AT5G01790, AT1G22670, AT2G28960, AT1G30090, PROPEP4, AT1G21060, SOS4, CYP705A13, AT3G17400, UGT71C5, AT2G28200, CYP718, AT5G11850, AT3G07870, AT1G32720, IRX15, BCA6, AT5G45230, AT1G62301, AT5G12043, AT2G47670, AT3G02120, AT3G14560,
AT2G39360, HCF208, AT5G52740, EDD1, DML1, AT5G49600, AT4G22160, FRI, AT3G17160, AT5G44860, AT4G02830, PRF1, AT5G56850, AT4G16180, AT5G22960, AT2G41312, AT1G47480, AT2G44220, AT3G50780, AT2G11852, WPP1, AT1G55050, CDPK19, AT2G38970, GDPD2,
RHA2B, AT3G07900, RBP1, AT1G26795, AT2G47790, AT4G21970, AT1G54500, AT2G05590, AT1G28395, MPK3, CSLG2, CCR1, AT2G22220, NHL1, AT2G26882, PDLP8, AT1G44085, ALD1, AT4G00600, ATGRIP, RS40, AT1G61150, FAF1, SUS4, PP2-A13,
MEE56, AT3G11960, TPR9, AT5G53440, MAX2, AT4G29310, BSK1, CS26, AT3G21620, AT4G11910, AT2G34820, SYP71, AT3G50650, DD46, AT4G37170, AT5G53770, AT5G44375, BGLU3, AT3G48660, AT3G12710, AT5G24316, LCR72, AT5G05600, CYP71A26, AT2G24800,
EMB2279, PTB3, IAA16, RBL13, ACT4, AT1G17400, SDR3, AT5G51630, AT1G47410, AT3G54740, BAP1, AT4G00305, ERF2, AtHB23, AT4G38520, PTI1-4, GolS4, AT3G50140, AT5G20950, AT3G57480, AXL, AT5G16567, GATA27, GID1B, LCR48,
LECRKA4.2, AT4G40050, AT5G40000, AT5G38210, AT1G16480, AT3G50840, AUG4, AT1G52780, GAE5, SUC2, ATB BETA, AT2G47440, NAC071, GSTU23, AT3G13227, MAPKKK20, SDH4, AT5G17210, AT5G46140, AT3G14480, AT4G32930, AT4G13180, AT5G07570, AT1G24250, CYP89A6,
AT1G53620, AT2G06095, AT5G03310, ASA2, AT4G02540, GSTU16, AT3G52070, AT1G36310, ATG8B, AT1G10140, AT1G20600, AT3G18773, AT3G19595, HTA6, LSM1A, AT5G53940, AT5G40945, AT2G44670, AT4G15700, AT2G21465, AT1G71020, AT4G00290, AT1G21770, AT1G07520, BGLU47,
FMO GS-OX1, AT1G71980, GSTF5, AT3G44590, AT1G67035, AT1G02300, AT3G45555, AT5G24210, AT5G15360, TPR1, AT5G03700, RL6, PSKR2, AL7, EMB2745, AT1G52191, HKT1, AT5G04970, AtS40-3, Cand3, AT3G58960, AT3G47347, GAD, ETT, EML1,
AT4G36600, AT1G04680, WRKY21, AT4G24275, AT5G66720, PTL, SK14, AT4G22940, AT1G53420, AT2G32280, AT4G35987, AT1G65481, AT5G53330, AT4G25160, AT5G38010, AT5G17500, CYCP3;2, AT1G13240, AT3G61270, AT2G35250, SZF1, AT5G57815, AT5G23212, LCR30, AT2G02060,
AT2G42955, AT5G42232, AT1G35461, RLP26, AT3G01720, AT3G52742, AT5G59470, ESE3, AT1G45207, AT4G33380, AT5G48060, ADT4, AT5G17140, ZIP11, AT3G28760, AT5G02230, AT2G14510, AT1G51090, AT3G54270, AT2G37600, AT5G48460, AT3G15111, KASI, AT5G57035, DMT2,
GRX480, AT1G03820, AT5G48280, AT3G62110, MIR400, AT1G56230, scpl21, AT4G21895, MAMI, PIRL9, GLR2.9, VPS24.2, PERK4, AT4G11290, ALDH12A1, AT1G22180, AT5G17700, AT4G32265, AT4G18975, B ALPHA, AT4G26390, MYB33, MAG2, AT1G56050, ATK4,
AT3G05170, AT5G23550, GUS3, AT3G21600, AT5G65340, PUT2, AT2G31040, AT1G78880, KICP-02, AT5G49215, AT5G64100, AT3G42860, AT5G50420, AT1G60060, OTP81, WRKY64, AT1G70640, AT4G18630, AT4G35080, E12A11, AT2G13126, AT1G15670, AIRP1, STOP1, SAC8,
RHA3B, AT5G49610, DGD2, ACS11, AT5G64430, BDG1, AT3G15940, AT2G26340, GAMT2, SULTR1;3, MVD1, MSI3, SUC1, AT1G12190, AT1G61230, AT1G12500, AT4G08867, AT1G63850, TPS5, ZFP6, AT2G35480, ANNAT2, AT1G16510, AT1G57980, UXS3,
FUC95A, AT3G22540, CPK30, AT4G05630, AT2G03240, AT3G23255, AT3G12760, AT3G32052, AT2G05920, AT5G56040, AT2G41130, LOV1, AT3G14855, AT5G06050, CSTF77, HT1, AT5G45350, OCT3, AT1G24010, AT1G23205, AIM1, scpl22, AT5G43150, AT1G54930, AT5G39570,
CLE43, AT2G20070, AT4G09810, AT5G62970, AT1G01250, AT2G18070, TAT7, AT1G50290, CESA1, AT1G76590, AT2G35910, AT1G80130, G-TMT, MAKR2, AT3G03776, TLP3, AT2G04060, AT5G15070, AT5G37980, AT5G02860, FBH2, AT3G03000, AT2G04800, AT3G22520, GLP9,
PHOT2, sks7, AT1G52420, AT1G68710, AT5G13500, AT4G16200, AT1G04360, EXO70A1, CID13, CER4, CKL13, AT4G30090, AT5G39560, WDL1, HMA5, ORS1, emb2410, AT1G04140, AT1G34470, AT2G36255, AT2G22530, COR15A, PSF1, APK1A, AT2G25450,
AT5G15320, ROPGEF13, AT4G08230, AT2G33847, LDL2, DIN4, AT5G42146, AT5G34780, AT3G05000, AT2G13150, RGA1, AT4G19110, AT1G74490, AT1G52190, OCT6, p24delta5, AT1G03520, AT5G64341, ARP7, GPT2, AT5G53750, MIR417, PAP1, AT3G25716, AT4G23680,
AT1G13930, AT5G11970, AT3G26000, TBL19, CYSD1, AT3G56060, ACAT2, AT1G56690, EXO70H5, PCS2, AT1G72240, WIP4, CYP78A10, GSTU5, AT1G53543, IDD2, AT4G19720, AT1G09500, NAC036, AT3G54880, SKS6, CYP707A1, AT1G13360, AT5G58400, AT1G54890,
WRKY65, AT5G55620, AT4G33070, NHX5, AT3G29180, AT3G46840, AT2G05530, KAS III, PDIL5-3, UPL4, MIR168a, AT3G54930, ALG10, AT3G10320, AT5G54569, GA2OX2, 2-Cys Prx B, AT5G56880, TOE3, AT5G23930, AT5G07571, AT5G05890, AHL19, AT5G07675, SULTR1;1,
AT2G03570, MUB1, SRT1, FOLB3, UBC23, APR1, LACS6, AT2G26120, AT2G41960, AT3G53402, AT1G02210, AT3G48346, GA2OX7, AT5G16220, AT1G67640, AT1G01300, AT3G48460, AGL33, MIF1, OPT8, AT2G19160, AT4G36750, AT1G30200, AT1G09510, AT2G40250,
AT4G01735, CYP715A1, ALE2, AT5G66860, DRT100, AT2G23360, GolS1, AT4G07825, HDG4, PROPEP1, AT5G17250, AT1G04650, MES16, AT5G02570, AT4G13190, FUT9, UGT72E3, AT3G62820, DCP2, AT5G37478, BCS1, AT2G42490, HMG1, AT3G25080, AT2G06040,
AT1G27660, iqd32, AT3G47400, AT3G59070, CYC3B, AT1G10350, CYP82C4, AT2G28360, AT1G52450, AT1G36950, AFB4, VCL1, CRF2, AGD1, VTC5, AT4G08025, PDC3, VPS2.1, AT5G44150, LAC17, AT3G60490, PIP1A, AT3G09930, CESA9, AT1G13850,
AT1G16930, AGP16, AT4G03945, GALS1, AT5G20660, AT3G04850, ELF4, AT5G41180, RAC2, AT3G49330, AT2G23210, GTE6, AT1G50160, AT1G04445, AT4G04730, SULTR3;5, AT5G02480, AT2G39300, AT1G26940, AT5G53500, PSK4, AT5G64816, AT5G28720, AT4G34555, AT5G19070,
HSBP, AT5G44020, BZIP60, AT1G08910, GTL1, AT2G16460, AT5G42290, AT1G12850, AT4G26650, AT3G57370, AT5G41390, ASL15, AT3G27140, IBR5, AT2G42470, AT3G50337, RANGAP1, RAP2.2, MIR404, SPL10, AT4G00955, UMAMIT29, AT1G14560, AT1G55840, AT1G17285,
AT4G06688, AT1G44010, AT5G07940, AT1G63840, EXPA11, AT2G39530, AT1G15470, AT2G03500, GA3OX3, GAUT14, CDPK9, AT5G50410, AT3G04990, AT3G46340, AT4G31480, UMAMIT3, IAA8, AT3G44370, sks18, AT1G19450, AT3G43120, UBC22, AT1G64800, AT4G02900, AT5G50130,
AT1G73560, AT1G21000, AT3G57280, YSL3, ACS5, AT1G47317, AT1G07485, AT1G23720, PDLP3, AT3G26720, scpl38, AT2G02520, AT5G37030, SAUR24, AGC2-1, AT3G17750, RLP45, AT5G60730, AT4G22610, PIN3, SPH1, BIN2, WRKY56, THI1, GSTZ2,
AT1G50750, AT4G28450, AT2G43890, IAA33, ATP3, AT1G49260, VFB2, AT1G59800, AT5G03830, AT3G50160, RBP31, NIG, AT5G54040, AT2G28810, AT4G21700, NTL8, AT5G23840, AT5G03610, PRA1.F1, AT1G61667, AT1G29240, AT5G46040, AT5G02700, AT1G52200, ANK,
TBL25, AT4G15040, CIP1, AT5G06330, ALN, AT4G15056, ABCB4, AT2G28390, AT1G66440, AT2G36053, AT1G27700, PIPK10, AT3G05746, PRE1, AT2G24360, AT2G23110, MYB26, MAP2B, TPS14, SUC5, AT1G27020, AT1G35180, AT1G65560, LpxD1, SK13,
DJ1F, AT5G40900, AK3, AT3G44060, AT4G04077, AT5G65440, UBP9, AGAL2, AT2G47880, PIP1;5, AT3G25810, LBD9, AT1G49020, AT1G78890, AT2G16890, BTS, AT2G30362, AT4G08875, AT1G65907, BCAT7, AT1G57710, AFB3, HEMA1, RAB11c, NHX4,
AT5G43830, LPAT4, HINT3, AT2G26100, AT2G14520, AtCDC48C, AT5G43455, AT1G50740, RLP44, AT4G32510, AT1G30760, YSL6, AT1G66245, PUB17, ERD10, AT4G18540, AT3G23200, AT4G32295, CNX3, AXS1, HB33, ABCG25, AT3G53235, AT3G15630, NPC2,
AT2G44390, AT4G22505, AT5G17460, GLTP1, MIR403, PTAC7, GH9C1, RIN4, AT5G48490, SVL1, AGL81, AT5G59990, AT5G59490, AT1G27100, AT2G24205, AT5G43260, RBL5, DPMS3, AT3G28870, AT5G32440, PEN1, AT2G41000, AT1G76065, SCAR4, AT2G37435,
AT5G35460, AT5G49250, AT3G13062, AIL5, AT4G20100, AT2G23118, FRO6, BGAL16, AT5G13917, AT5G58510, AT3G61610, AT5G17730, AT1G52330, AT4G10470, AT5G27606, AT5G45170, AT2G17150, EMB975, WRKY12, GATA14, AMSH3, INT2, SUC7, AT3G53950, Erv1,
ACR5, AT3G43890, AT5G19240, AT2G45750, KCR1, AT2G17680, MBD7, AT2G37140, AT3G20150, CYCD5;1, AT3G13040, XTH16, AT1G61260, AT5G55110, VRN5, AT1G34220, AT2G04100, RAP2.1, SCRL19, AT4G30750, AT4G39190, MDAR4, ABCF4, ALDH10A9, AT4G33690,
NF-YB8, AT5G19580, AT2G46550, AT5G41460, RPL18, AT3G46690, AT1G15630, ARFB1B, AT3G15860, AT5G58412, ASHH4, POR, PRA1.B2, TET13, EDA35, AT2G01540, AT1G30320, ELF5A-1, CYP709B1, AT1G43320, KCS9, AT5G63280, AT2G28370, CID8, bZIP44,
AT4G19760, FLS4, UBQ14, PSK3, AT2G03667, AT5G38760, NAC6, WRKY39, CNGC3, STP9, AT1G51400, MAP65-8, AT4G35785, PDIL1-6, AT1G22170, AT3G22160, AT1G44960, AT1G69080, MIR858a, AT2G44090, AT5G56200, AT5G56560, AGT, CLE12, AT5G56980,
AT4G02100, AT3G16880, AT3G49520, AT5G61610, EXPA16, AT5G23820, CRU2, SUMM2, AT5G64690, AT5G03920, AT5G10420, DAR7, RK3, RBL7, AT5G59110, AT5G20856, AT5G03130, AT1G63510, AT1G12540, AT1G52430, ARA1, ACLA-1, QRT3, AT3G44713, EIN2,
AT5G36240, GH9B18, AT4G02320, CCS52A2, CARB, AT3G26800, ARI9, AT3G26860, AT5G14710, AT1G74990, MPK20, COPT2, AT5G05230, GRH1, TET9, AT3G50610, AKN2, AT5G14360, NRS/ER, AT5G07400, RALFL26, AT1G52860, AT5G06190, XTH15, TET6,
AT4G36770, AT2G22955, DTA2, PUM14, AT1G04040, LINC2, AT2G36170, DAW1, AT1G63105, AT3G06990, AT3G53830, PPC4, KNAT3, CHIA, AGL49, AT5G40595, NAC082, AT5G05060, AT4G01740, SKP2B, AT1G21440, CWINV2, HD2C, OPT2, GDU2,
YUC5, AT2G10260, AT3G46360, TOP1ALPHA, ATERDJ2A, FD3, PDE318, AT3G01323, AT3G06770, EC1.4, ALPHA-SNAP2, HO2, HCD1, AT5G39520, AT4G39720, AT2G15740, ERF7, AT1G22790, AT1G53635, OCT5, ANNAT1, AT2G32520, AT5G22070, AT2G04090, AT3G43950,
AT2G40430, AT3G23090, AT1G11620, AT3G44160, AT3G46170, CYP96A2, BGLU27, ATCS, AT2G40720, FLS2, AT3G46190, AT1G30780, AT5G66817, AT1G51290, AT4G11800, STI, GL22, AT1G27210, AT5G55140, AT1G14240, GSTU27, AT2G43310, MGT2, AT3G12775, AT4G21500,
SHP2, AT2G19240, WAV2, CIPK3, AT2G24810, CYP81H1, AT2G15950, iqd9, AT2G18140, AT1G05291, AT2G38240, AT5G65040, DL1D, CYP71B26, AT5G44572, AT5G26100, MIR775, NRP2, ASE1, AT5G20858, AT1G30845, SNRK2.1, AT5G22390, AT3G16820, AT4G11750
